Organism: Rattus norvegicus
Source: Gene Ontology annotations
Aspect: biological process
Evidence codes: ISO sequence orthology; ISS sequence or structural similarity

Genes annotated directly (2):
- Cited2 (Cbp/p300 interacting transactivator with ED-rich tail 2): involved in, ISO
- Wt1 (WT1 transcription factor): involved in, ISS; ISO

Further genes annotated to more specific terms (31):
Fgf3, Shh, Ar, Fgf10, Fgfr1, Wnt5a, Fgfr4, Dkk1, Bmp2, Hoxa11, Spry1, Pou5f1, Fgf1, Sulf1, Wnt2b, Frs2, Mesp1, Bmp4, Bmp7, Six1, Fgf8, Hoxd11, Robo2, Gdnf, Asz1,
Ctnnb1, Hoxc11, Robo1, Wnt2, Gata5, Fgf2

GO term: regulation of animal organ formation
Any process that modulates the rate, frequency or extent of animal organ formation. Organ formation is the process pertaining to the initial formation of an organ from unspecified parts. The process begins with the specific processes that contribute to the appearance of the discrete structure, such as inductive events, and ends when the structural rudiment of the organ is recognizable, such as a condensation of mesenchymal cells into the organ rudiment.
Identifier: GO:0003156
Parent terms: is a regulation of animal organ morphogenesis
Regulates: regulates animal organ formation
Child terms with annotated genes: organ induction (27); regulation of prostatic bud formation (6)
